GO term: protein serine/threonine kinase activator activity
Species: Saccharomyces cerevisiae S288C
Database: Gene Ontology annotations
Description: Binds to and increases the activity of a protein serine/threonine kinase.
Identifier: GO:0043539
Synonyms: protein ser/thr kinase activator activity
Parent terms: is a protein kinase activator activity
Child terms with annotated genes: cyclin-dependent protein serine/threonine kinase activator activity (4)
Aspect: molecular function
Evidence codes: IBA biological aspect of ancestor; IDA direct assay; IEA electronic annotation; IGI genetic interaction; IMP mutant phenotype

Genes annotated directly (7):
- DBF4 (protein serine/threonine kinase activating protein DBF4): enables, IGI with CDC7 PMID:8474449; IMP PMID:8474449; IBA; IEA
- DNA2 (bifunctional ATP-dependent DNA helicase/ssDNA endodeoxyribonuclease DNA2): enables, IDA (part of mitotic DNA replication checkpoint signaling; has input MEC1) PMID:23355394; IMP (part of mitotic DNA replication checkpoint signaling; has input MEC1) PMID:23355394
- GCN1 (Gcn1p): enables, IDA (has input GCN2; part of GCN2-mediated signaling) PMID:36441697
- HYM1 (Hym1p): enables, IBA
- LST8 (TOR complex subunit LST8): enables, IMP (has input TOR2) PMID:16002396
- RHB1 (putative GTPase RHB1): enables, IBA
- SNF4 (AMP-activated serine/threonine-protein kinase regulatory subunit SNF4): enables, IMP PMID:11486005; IGI with SNF1 PMID:2557546; IMP PMID:2557546

Further genes annotated to more specific terms (4):
BUR2 CKS1 CTK2 TFB3
